Pathway: gyrate atrophy pathway
Species: Rattus norvegicus
Database: Rat Genome Database Pathway Ontology annotations
Description: A progressive atrophy of the choroid and retina resulting from alterations in amino acid metabolic pathways involving ornithine aminotransferase enzyme.
Identifier: PW:0001807
Parent terms: is a sensory system disease pathway
Evidence codes: ISO sequence orthology

Genes annotated directly: ISO from SMPDB (20):
- Asl (argininosuccinate lyase)
- Pycr2 (pyrroline-5-carboxylate reductase 2)
- Glud1 (glutamate dehydrogenase 1)
- Gamt (guanidinoacetate N-methyltransferase)
- Prodh1 (proline dehydrogenase 1)
- Got1 (glutamic-oxaloacetic transaminase 1)
- Otc (ornithine transcarbamylase)
- Slc25a15 (solute carrier family 25 member 15)
- Gatm (glycine amidinotransferase)
- Cps1 (carbamoyl-phosphate synthase 1)
- Nos1 (nitric oxide synthase 1)
- Eprs1 (glutamyl-prolyl-tRNA synthetase 1)
- Arg1 (arginase 1)
- Ass1 (argininosuccinate synthase 1)
- Aldh4a1 (aldehyde dehydrogenase 4 family, member A1)
- Dao (D-amino-acid oxidase)
- P4ha3 (prolyl 4-hydroxylase subunit alpha 3)
- Rars2 (arginyl-tRNA synthetase 2, mitochondrial)
- Ckb (creatine kinase B)
- Oat (ornithine aminotransferase)
